GO term: carotene metabolic process
Species: Bos taurus
Database: Gene Ontology annotations
Description: The chemical reactions and pathways involving carotenes, hydrocarbon carotenoids.
Identifier: GO:0016119
Synonyms: carotene metabolism
Parent terms: is a terpene metabolic process
Child terms with annotated genes: carotene catabolic process (2)
Aspect: biological process
Evidence codes: IEA electronic annotation

Genes annotated directly (1):
- BCO2 (beta-carotene oxygenase 2): involved in, IEA

Further genes annotated to more specific terms (1):
BCO1
